NDP (Homo sapiens): relations recorded in MSigDB transcription factor motif sets

NDP has its expression controlled by AR; ATF1; ATP12A; CEBPA; FOXA1; FOXA2; FOXD1; FOXO4; GATA1; GATA4; JUN; LEF1; MEF2A; MEIS1; MSX1; NFE2; PBX1; PDX1; POU2F1; POU6F1; SOX9; SRY; STAT1; TAL1; TCF3.
NDP has its expression controlled by TEF; TP53; VSX1; ZEB1; ZNF384.